urinary schistosomiasis
Rattus norvegicus, Alliance of Genome Resources disease annotations

A schistosomiasis that involves parasitic infection of the urinary tract caused by a digenetic trematode Schistosoma haematobium causing cystitis, ureteritis, fibrosis of the bladder and haematuria, which can progress to bladder cancer.

Identifier: DOID:1394
Synonyms: bladder schistosomiasis; cystitis with bilharziasis; schistosoma haematobium; schistosoma hematobium infection; Schistosoma hematobium infectious disease; schistosomiasis due to schistosoma haematobium
Parent terms: is a urinary tract infection; is a schistosomiasis; is a bladder disease
Evidence codes: IEA electronic annotation

Associated genes (4):
- Stat6 (signal transducer and activator of transcription 6): implicated via orthology, IEA based on STAT6 (Hsa)
- Ctla4 (cytotoxic T-lymphocyte-associated protein 4): implicated via orthology, IEA based on CTLA4 (Hsa)
- Cd1d1 (CD1d1 molecule): marker via orthology, IEA based on CD1D (Hsa)
- Il5 (interleukin 5): marker via orthology, IEA based on IL5 (Hsa)
